Organism: Homo sapiens
Source: Probes & Drugs

Targets (5):
- HTT (huntingtin): biochemical pActivity 4.95
- KMT2A (lysine methyltransferase 2A): biochemical pActivity 4.6
- MAPT (microtubule associated protein tau): biochemical pActivity 5.5
- MEN1 (menin 1): biochemical pActivity 4.6
- RORC (RAR related orphan receptor C): biochemical pActivity 4.9

Compound: PD181331
